Alacrima
Rattus norvegicus, Rat Genome Database disease ontology annotations

Identifier: DOID:9004034
Parent terms: is a lacrimal apparatus disease; is a Hereditary Eye Diseases
Child terms with annotated genes: alacrima, achalasia, and impaired intellectual development syndrome (1)
Evidence codes: ISO sequence orthology

Genes annotated directly (6):
- Aaas (aladin WD repeat nucleoporin): ISO from ClinVar PMID:11159947
- Lig3 (DNA ligase 3): ISO from ClinVar PMID:25741868
- Polr3a (RNA polymerase III subunit A): ISO from ClinVar PMID:25741868
- Samd9 (sterile alpha motif domain containing 9): ISO from ClinVar PMID:25741868
- Slc12a2 (solute carrier family 12 member 2): ISO from ClinVar PMID:25741868
- Tp63 (tumor protein p63): ISO from ClinVar PMID:25741868

Further genes annotated to more specific terms (1):
Gmppa
